GO term: acetyltransferase activity
Species: Rattus norvegicus
Database: Gene Ontology annotations
Description: Catalysis of the transfer of an acetyl group to an acceptor molecule.
Identifier: GO:0016407
Synonyms: acetylase activity
Parent terms: is a acyltransferase activity, transferring groups other than amino-acyl groups
Child terms with annotated genes: N-acetyltransferase activity (72); O-acetyltransferase activity (11); S-acetyltransferase activity (3); C-acetyltransferase activity (8); platelet-activating factor acetyltransferase activity (5); tRNA uridine(34) acetyltransferase activity (1)
Aspect: molecular function
Evidence codes: IBA biological aspect of ancestor; IEA electronic annotation; ISO sequence orthology; ISS sequence or structural similarity

Genes annotated directly (7):
- Naa10 (N(alpha)-acetyltransferase 10, NatA catalytic subunit): contributes to, IEA; ISO | enables, IEA
- Gtf2b (general transcription factor IIB): enables, IBA
- Abhd14a (abhydrolase domain containing 14A): enables, ISS
- Kat6a (lysine acetyltransferase 6A): enables, ISS; IEA; ISO
- Sphk1 (sphingosine kinase 1): enables, ISS; ISO
- Crebbp (CREB binding lysine acetyltransferase): enables, ISS; ISO
- Naa15 (N(alpha)-acetyltransferase 15, NatA auxiliary subunit): contributes to, IEA; ISO

Genes annotated directly: enables, ISO (5):
Atat1, Ep300, Esco1, Esco2, Kat8

Genes annotated directly: enables, IEA; ISO (5):
Dlat, Elp3, Kat2a, Kat2b, Mogat2

Genes annotated directly: enables, IEA (17):
- Naa50 (N(alpha)-acetyltransferase 50, NatE catalytic subunit)
- Naa40 (N(alpha)-acetyltransferase 40, NatD catalytic subunit)
- Naa12 (N(alpha)-acetyltransferase 12, NatA catalytic subunit)
- Sat1 (spermidine/spermine N1-acetyl transferase 1)
- Satl1 (spermidine/spermine N1-acetyl transferase-like 1)
- Natd1 (N-acetyltransferase domain containing 1)
- Naa30 (N(alpha)-acetyltransferase 30, NatC catalytic subunit)
- Nat10 (N-acetyltransferase 10)
- Txnl4a (thioredoxin-like 4A)
- Sat2 (spermidine/spermine N1-acetyltransferase family member 2)
- Nags (N-acetylglutamate synthase)
- Nat3 (N-acetyltransferase 3)
- Nat2 (N-acetyltransferase 2)
- Nat1 (N-acetyltransferase 1)
- Naa80 (N(alpha)-acetyltransferase 80, NatH catalytic subunit)
- Naa20 (N(alpha)-acetyltransferase 20, NatB catalytic subunit)
- Kat14 (lysine acetyltransferase 14)

Further genes annotated to more specific terms (69):
Ncoa3, Ing4, Naa11, Meaf6, Gnpnat1, Jade2, Acat2, Gnpat, Usp22, Acaa1a, Aanat, Acaa1b, Taf1, Ifnb1, Brpf1, Bloc1s1, Naa60, Nat8f5, Hgsnat, Pafah1b2, Chat, Hadhb, Lcat, Casd1, Abhd14b,
Taf9, Nat8f4, Crat, Gcat, Nxpe1, Lpcat1, Mcm3ap, Hat1, Pafah1b1, Acat1, Nat8, Phf10, Nat9, Brd1, Med24, Lpcat4, Acat2l1, Atf2, Nat8f1, Tada2a, Mettl8, Gnpnat1-ps1, Kat7, Lpcat2, Ing3,
Nat8l, Taf10, Gtf3c4, Kat5, Kat6b, Nat8f2, Oga, Pafah1b3, Fasn, Nat8f3, Acaa2, Brpf3, Smarce1, Pafah2, Ncoa1, Nat8b, Pdhx, Clock, Jade1
